GO term: host-mediated perturbation of viral transcription
Species: Mus musculus
Database: Gene Ontology annotations
Description: A process in which a host organism alters or subverts viral transcription.
Identifier: GO:0043921
Synonyms: modulation by host of viral transcription; regulation by host of viral transcription; regulation of viral transcription by host
Parent terms: is a host-mediated perturbation of viral process
Child terms with annotated genes: host-mediated suppression of viral transcription (12); host-mediated activation of viral transcription (17)
Aspect: biological process
Evidence codes: IEA electronic annotation

Genes annotated directly (1):
- Psmc3 (proteasome (prosome, macropain) 26S subunit, ATPase 3): involved in, IEA

Further genes annotated to more specific terms (26):
- Hmga2 (high mobility group AT-hook 2)
- Ep300 (E1A binding protein p300)
- Brd4 (bromodomain containing 4)
- Hpn (hepsin)
- Sp1 (trans-acting transcription factor 1)
- Tardbp (TAR DNA binding protein)
- Ctdp1 (CTD phosphatase subunit 1)
- Jun (Jun proto-oncogene, AP-1 transcription factor subunit)
- Nucks1 (nuclear casein kinase and cyclin-dependent kinase substrate 1)
- Inpp5k (inositol polyphosphate 5-phosphatase K)
- Ccnt1 (cyclin T1)
- Zfp639 (zinc finger protein 639)
- Rrp1b (ribosomal RNA processing 1B)
- Tfap4 (transcription factor AP4)
- Lef1 (lymphoid enhancer binding factor 1)
- Smarca4 (SWI/SNF related, matrix associated, actin dependent regulator of chromatin, subfamily a, member 4)
- Snw1 (SNW domain containing 1)
- Taf11 (TATA-box binding protein associated factor 11)
- Rest (RE1-silencing transcription factor)
- Ccl5 (C-C motif chemokine ligand 5)
- Smarcb1 (SWI/SNF related BAF chromatin remodeling complex subunit B1)
- Cdk9 (cyclin dependent kinase 9)
- Chd1 (chromodomain helicase DNA binding protein 1)
- Ccl3 (C-C motif chemokine ligand 3)
- Hdac1 (histone deacetylase 1)
- Pou2f3 (POU domain, class 2, transcription factor 3)
